prolactinoma
Mus musculus, Rat Genome Database disease ontology annotations

A pituitary adenoma which secretes PROLACTIN, leading to HYPERPROLACTINEMIA. Clinical manifestations include AMENORRHEA; GALACTORRHEA; IMPOTENCE; HEADACHE; visual disturbances; and CEREBROSPINAL FLUID RHINORRHEA.

Identifier: DOID:5394
Synonyms: lactotroph adenoma; lactotroph adenomas; Macroprolactinoma; macroprolactinomas; Microprolactinoma; microprolactinomas
Parent terms: is a functioning pituitary adenoma
Evidence codes: IAGP association of genotype and phenotype; IEP expression pattern; ISO sequence orthology

Genes annotated directly (10):
- Nog (noggin): IEP PMID:12552124
- Hpgd (hydroxyprostaglandin dehydrogenase 15 (NAD)): ISO PMID:22580984
- Prl (prolactin): ISO from CTD PMID:1407345; ISO PMID:17260475 | sexual dimorphism, ISO PMID:12124824; ISO PMID:16029648
- Cebpd (CCAAT/enhancer binding protein delta): ISO from CTD PMID:21980073; ISO PMID:21980073
- Bmp4 (bone morphogenetic protein 4): IEP PMID:12552124; ISO from CTD PMID:16809920
- Ptgs2 (prostaglandin-endoperoxide synthase 2): ISO PMID:22580984
- Myc (Myc proto-oncogene, bHLH transcription factor): ISO PMID:21980073; ISO PMID:22635680
- Npy5r (neuropeptide Y receptor Y5): ISO PMID:11026575
- Meis1 (Meis homeobox 1): ISO from ClinVar PMID:25741868
- Men1 (multiple endocrine neoplasia 1): IAGP from MouseDO
